25-hydroxycholesterol 7-alpha-hydroxylase activity
Rattus norvegicus, Gene Ontology annotations

Catalysis of the reactions: 25-hydroxycholesterol + O2 + reduced [NADPH--hemoprotein reductase] = 7alpha,25-dihydroxycholesterol + H+ + H2O + oxidized [NADPH--hemoprotein reductase]. Also converts (25R)-cholest-5-ene-3beta,26-diol to (25R)-cholest-5-en-3beta,7alpha,26-triol.

Identifier: GO:0033783
Parent terms: is a steroid 7-alpha-hydroxylase activity; is a oxidoreductase activity, acting on paired donors, with incorporation or reduction of molecular oxygen, reduced flavin or flavoprotein as one donor, and incorporation of one atom of oxygen
Aspect: molecular function
Evidence codes: IEA electronic annotation; ISO sequence orthology

Genes annotated directly (1):
- Cyp7b1 (cytochrome P450 family 7 subfamily B member 1): enables, IEA; ISO
